# dinucleotide phosphatase activity

Organism: Sus scrofa
Source: Gene Ontology annotations
Aspect: molecular function
Evidence codes: IBA biological aspect of ancestor; IEA electronic annotation

Catalysis of the reaction: a dinucleotide + H2O = 2 mononucleotides.

Genes annotated directly (1):
- ENPP1 (ectonucleotide pyrophosphatase/phosphodiesterase 1): enables, IBA; IEA

Further genes annotated to more specific terms (6):
- NUDT6 (nudix hydrolase 6)
- NUDT17 (nudix hydrolase 17)
- FLAD1 (flavin adenine dinucleotide synthetase 1)
- SELENOO (selenoprotein O)
- ENPP5 (ectonucleotide pyrophosphatase/phosphodiesterase family member 5)
- NUDT12 (nudix hydrolase 12)

Identifier: GO:0004551
Synonyms: nucleotide pyrophosphatase activity
Parent terms: is a pyrophosphatase activity
Child terms with annotated genes: NAD+ diphosphatase activity (3); NADH pyrophosphatase activity (5); FAD diphosphatase activity (2)
